opioid receptor binding
Xenopus tropicalis, Gene Ontology annotations

Binding to an opioid receptor.

Identifier: GO:0031628
Parent terms: is a G protein-coupled receptor binding
Child terms with annotated genes: mu-type opioid receptor binding (1)
Aspect: molecular function
Evidence codes: IBA biological aspect of ancestor; IEA electronic annotation

Genes annotated directly (4):
- npffr2 (neuropeptide FF receptor 2): enables, IEA
- pdyn (prodynorphin): enables, IBA
- penk (proenkephalin): enables, IBA
- pnoc (prepronociceptin): enables, IBA

Further genes annotated to more specific terms (1):
gnao1
